Organism: Homo sapiens
Source: miEAA, miRPathDB GO Molecular function mature

microRNAs (6):
- hsa-miR-205-5p
- hsa-miR-34b-3p
- hsa-miR-4683
- hsa-miR-1-5p
- hsa-miR-125a-5p
- hsa-miR-135a-5p

microRNA set: non-membrane spanning protein tyrosine kinase activity
